Relations of Homo sapiens OSTC in curated interaction databases, through Pathway Commons

OSTC interacts with AMER1 (IntAct/BioGRID) [PMID 30021884]; ANPEP (BioGRID) [PMID 34709727]; ASXL2 (BioGRID) [PMID 35271311]; ATP13A2 (IntAct/BioGRID) [PMID 22645275]; ATP2A1 (BioGRID) [PMID 33961781]; ATP2A3 (BioGRID) [PMID 33961781]; ATP2B2 (IntAct/BioGRID) [PMID 28514442, 33961781]; CCR9 (IntAct/BioGRID) [PMID 28298427]; CLEC16A (BioGRID) [PMID 36538041]; DAD1 (IntAct) [PMID 31831667]; DDOST (IntAct/BioGRID) [PMID 31831667, 35271311]; DLK1 (IntAct/BioGRID) [PMID 26186194, 28514442, 33961781]; DPEP1 (IntAct/BioGRID) [PMID 28514442]; EDA (IntAct/BioGRID) [PMID 25416956]; EED (BioGRID) [PMID 24457600]; ESR1 (IntAct/BioGRID) [PMID 31527615]; ESR2 (BioGRID) [PMID 29509190]; F2RL1 (IntAct/BioGRID) [PMID 28298427]; FKBP8 (BioGRID) [PMID 35271311]; GPR35 (IntAct/BioGRID) [PMID 28298427]; GYG2 (IntAct/BioGRID) [PMID 28514442]; ISG15 (IntAct) [PMID 26259872]; KAT6A (BioGRID) [PMID 35271311]; KLK15 (BioGRID) [PMID 33961781]; KRTCAP2 (BioGRID) [PMID 33961781, 35271311].
OSTC interacts with LRRK2 (IntAct) [PMID 31046837]; MAPT (IntAct) [PMID 35063084]; MLEC (BioGRID) [PMID 35271311]; NR2C2 (BioGRID) [PMID 30463901]; OST4 (IntAct/BioGRID) [PMID 31831667, 35271311]; PGRMC1 (BioGRID) [PMID 35271311]; PICALM (BioGRID) [PMID 35271311]; PRKN (BioGRID) [PMID 35256949]; RAB2A (BioGRID) [PMID 35271311]; RPN1 (IntAct/BioGRID) [PMID 31831667, 35271311]; RPN2 (IntAct/BioGRID) [PMID 31831667, 35271311]; SCN3B (IntAct/BioGRID) [PMID 28514442]; SLC38A1 (IntAct) [PMID 25561175]; SLC39A9 (IntAct/BioGRID) [PMID 28514442]; SMAD4 (BioGRID) [PMID 31932471]; SSR4 (BioGRID) [PMID 35271311]; STT3A (IntAct/BioGRID) [PMID 31831667, 35271311]; TGOLN2 (BioGRID) [PMID 35696571]; TIA1 (BioGRID) [PMID 35271311]; TIPARP (BioGRID) [PMID 35439318]; TMEM258 (IntAct) [PMID 31831667]; TNIP2 (BioGRID) [PMID 27609421]; TRARG1 (BioGRID) [PMID 32296183]; TSC22D1 (IntAct) [PMID 17353931]; UFL1 (BioGRID) [PMID 32807901].
OSTC interacts with ZRANB1 (BioGRID) [PMID 35944360].
OSTC is in a complex with DAD1 (IntAct) [PMID 14681455, 27085638, 31831667]; DDOST (IntAct) [PMID 14681455, 27085638, 31831667]; OST4 (IntAct) [PMID 14681455, 27085638, 31831667]; RPN1 (IntAct) [PMID 14681455, 27085638, 31831667]; RPN2 (IntAct) [PMID 14681455, 27085638, 31831667]; STT3A (IntAct) [PMID 14681455, 27085638, 31831667]; TMEM258 (IntAct) [PMID 14681455, 27085638, 31831667].